Organism: Mus musculus
Source: TFLink, small- and large-scale evidence

Targets (335):
Ankrd17, Spta1, Ptpn2, Hddc2, Rpl11, Cxcl5, Anapc10, Kif3b, Nfkbib, Zp1, Ngly1, Snx1, Abhd6, Snrpb2, Prelid2, Was, Slc7a6, Rnf26, Hrob, Polr2a, Atxn7l2, Atrnl1, Mlst8, Gclm, Ap4e1,
Mmp9, Spag7, Pcif1, Mrpl54, Kmo, Pgghg, Atp5mc3, Polr2m, Fgd5, Tzmp1, Lbhd1, Phf8, Lrsam1, Brd2, Mafg, Abcf3, Mgat4b, Pgrmc2, Ifrd1, Tbxas1, Rsl1d1, Tuba4a, Smg5, Pf4, Abcb6,
Tmem79, Vamp1, Gtf2a1, Galnt1, Anp32b, Mtif3, Alyref2, Dnmt3l, Psmd1, Adam8, Tbcel, B230104I21Rik, Tmtc4, Rtraf, Zfp566, Mcm6, Rpl27, Pgs1, Nudt1, Prdx1, Mideas, Klc2, Ccl24, Tbl2, Oas3,
Tex14, Ddx18, Mtres1, Zbtb22, Trmt10a, Eif4a2, Itgb5, Hacd4, Rida, H1f4, Slc7a11, A930003A15Rik, Kdm5c, Il6, Rps7, Pttg1, Rps20, Zfand5, Zbtb12, Mrm2, G3bp1, Sugp2, Cox20, Myo7a, Kcnab2,
Nbeal2, Ube2k, Ddx20, Zwint, Irak1, Rbbp7, Rev3l, Mdn1, Yars2, Grcc10, Rangap1, Rbm47, Afg1l, Slc39a13, Tfpt, Kmt2d, Srsf9, Sirt6, Rheb, Mtmr4, Adnp, Colgalt1, Eif3e, Lamp2, Trp53,
Ints5, Prdx2, Pafah2, Txnrd1, Uqcc2, Tmem82, Srxn1, Abce1, Ubc, Zdhhc5, Tgfbr1, Dusp13, Ankrd24, Topors, Hspe1, Gm26920, Sqstm1, Hbb-b2, Tpr, Cep120, Rhbdd3, Sephs2, Lrrfip2, Ep300, Vmac,
Zzz3, Snrpc, Cdk14, Prss42, H3-3a, Prkab2, Smurf2, Zbtb20, Tfrc, Ahcy, Dipk1a, Nsd2, Serpinb9, Itprip, Gatad2b, Eef1a2, Trmt2a, Slc9a8, Mrpl14, Aox1, Ube2d2a, Rusc2, Pik3ca, Gapdh, Myo5a,
Pla2g6, Pan3, Rtel1, Acvr1b, Aspscr1, Procr, H4c1, Zmynd8, Rsrc1, Pyurf, Srpk2, Epb41l1, Anapc5, Cdca7, Eny2, Rpl13, Spg11, Aurka, Bicdl1, Poc1a, Mttp, Creld1, Mocos, Cd1d1, Gsr,
Smim3, Smim14, Pabpc4, Tmt1a, Plac1, Rps5, Ly96, Tedc2, Palm, Uvrag, Poldip3, Mmgt2, Tex19.1, Nuggc, Cd69, Rnpep, Ncapg, Txlnb, Hmox1, Ewsr1, Zfp790, Smad5, Rdm1, Gpr84, Rpl14,
Dhx30, Dr1, Gca, Slc1a2, Ufl1, Yars1, Trmo, Nup93, Zfp1, Dexi, Slc37a2, Ndfip1, Arrdc3, Prpf31, Eef1a1, Mdc1, Taf4, Ybx1, Cntn2, Lars2, Srsf7, Scp2, Slc10a7, Alg8, Rmp64,
Ttc39d, Pacsin2, Ube2f, Adh5, Lmo4, Atf1, Fkbp5, Kmt2a, Rpl36, Ecpas, Dpy30, Slc7a14, Snx15, Sirt2, Casp7, Oxsm, Irf8, Slc15a4, Sass6, Acat2, Ppp1r12b, Flot1, Vezt, Arhgdib, Pcna,
Zbtb40, Nrros, Mapkapk2, Mmp1a, Txn1, Prdm16, H3c2, Gm16181, H2bc9, Hnrnpu, Rnf7l, Gtf2ird2, Zfp106, Rap1gds1, Sf3b1, Ranbp1, Ntn1, Angel1, Drap1, Gm9958, Rplp1, Csdc2, Elmo1, Agap3, Blmh,
Dpf2, Aldoa, Rmnd1, Zfp407, H6pd, Zfp422, Tet3, Rpl12, Ppm1f, S100pbp, Arid2, Pfdn4, Fam107b, Ttc32, Lrrc8d, Leng8, Ndufa11, Kptn, Gsta4, Dcph1, Spmip2, Ibtk, Cltc, Insig1, Pkd1,
Ftdc1, Tusc1, Mgst2, Cog3, Ube2v1, Zmym4, Mocs1, Ubqln2, Chac1, Lrrc75a

Transcription factor: Bach1 (BTB and CNC homology 1, basic leucine zipper transcription factor 1)
